Factor: Taf1 (TBP-associated factor 1)
Species: Drosophila melanogaster
Database: GTRD 18.06
Method: at least one ChIP-seq meta-cluster of the factor in the promoter, -1000 to +100 bp from the transcription start site

Bound genes (1526):
14-3-3epsilon 14-3-3zeta a ab Abca3 Abcd3 Abl abs Ac76E Act42A Act5C Actn Adf1 Adgf-A Adgf-A2 Adk2 Adss Ae2 AGBE AGO1 Ahcy Ak3 Akap200 Alas Ald1
Aldh Alp12 alpha-Est7 alpha-Est9 alpha-Spec Amph Amun Ank2 Anp Ant2 AnxB10 AnxB11 AnxB9 aop aos ap AP-2alpha Apc aph-1 Apoltp Aprt aralar1 Arc1 Arp3 arr
Asap AsnS AspRS asRNA:CR17025 asRNA:CR43481 asRNA:CR43629 asRNA:CR43833 asRNA:CR43889 asRNA:CR44367 asRNA:CR44996 asRNA:CR45108 asRNA:CR45121 asRNA:CR45135 asRNA:CR45142 asRNA:CR45305 asRNA:CR45611 asRNA:CR45612 asRNA:CR45623 asRNA:CR45828 asRNA:CR46055 asRNA:CR46082 asRNA:CR46263 ast Atat Atet
Atg6 Atg8a atl atos Atpalpha ATPsynbeta ATPsynC ATPsynD ATPsyngamma aub awd Axn axo Axud1 B4 B52 bab2 Bacc Baldspot ball bbc bbg BCAS2 Bcat bdg
be Best1 Bet3 beta'COP beta-Man betaTub56D bic BicD Bicra Bin1 bin3 Bka blanks blow blw bnl boi bol Boot br brat brk brwl Bsg BTBD9
bun bves bys C1GalTA ca Cad87A CAH3 CAH7 CalpA Calr Cam CAP Capr capt cathD caz cbt CCT5 CD98hc CDase Cdc37 Cdc45 Cdc50 Cdep CdGAPr
cdi Cdk12 Cds ced-6 CenG1A Cftr CG10011 CG10077 CG10324 CG10343 CG10344 CG10348 CG10365 CG10376 CG10444 CG10466 CG10527 CG10576 CG10581 CG10731 CG10737 CG10863 CG1092 CG11076 CG11357
CG11362 CG11367 CG1146 CG11597 CG11638 CG11699 CG11788 CG11791 CG11825 CG11882 CG11883 CG11961 CG12065 CG12290 CG12541 CG12560 CG12643 CG12730 CG12895 CG12896 CG12929 CG12935 CG13001 CG13004 CG13014
CG13085 CG13124 CG13204 CG13252 CG13334 CG13398 CG1344 CG13484 CG13501 CG13531 CG1354 CG13560 CG1360 CG13631 CG13690 CG13868 CG13887 CG13901 CG13917 CG14253 CG14440 CG14441 CG14450 CG14478 CG14630
CG14641 CG14696 CG14710 CG14767 CG14907 CG14968 CG14982 CG14995 CG15027 CG15082 CG15083 CG15093 CG15097 CG15098 CG15211 CG15514 CG1572 CG15743 CG15747 CG15771 CG15784 CG15861 CG15891 CG16903 CG16972
CG17002 CG17224 CG17264 CG17271 CG17490 CG17544 CG17574 CG17625 CG17681 CG17734 CG17760 CG17841 CG1812 CG18135 CG18549 CG18766 CG1943 CG1998 CG2211 CG2310 CG2641 CG2747 CG2765 CG2767 CG2818
CG2852 CG2865 CG2921 CG2972 CG2991 CG30015 CG30089 CG30156 CG30159 CG3021 CG3036 CG30394 CG30484 CG30496 CG3091 CG31038 CG3104 CG31098 CG31145 CG31211 CG31223 CG31287 CG31510 CG31522 CG3163
CG31637 CG3165 CG31705 CG31710 CG31848 CG31955 CG32032 CG32066 CG32243 CG32264 CG32276 CG32313 CG32369 CG32425 CG32486 CG32576 CG32647 CG32679 CG32700 CG3277 CG32814 CG32982 CG33144 CG33155 CG33170
CG33229 CG33474 CG33523 CG33635 CG3376 CG3386 CG34164 CG34232 CG3625 CG3638 CG3726 CG3735 CG3770 CG3776 CG3815 CG3902 CG40228 CG4080 CG4199 CG42260 CG42342 CG42394 CG42507 CG42516 CG42553
CG42637 CG42663 CG42674 CG42694 CG42709 CG42788 CG42806 CG4294 CG4313 CG43759 CG43954 CG44085 CG44774 CG4496 CG45085 CG45088 CG45218 CG45544 CG46306 CG46309 CG46310 CG46311 CG46315 CG46319 CG46339
CG4820 CG4822 CG4829 CG4860 CG4927 CG4949 CG4972 CG5180 CG5191 CG5196 CG5214 CG5346 CG5445 CG5446 CG5500 CG5541 CG5776 CG5828 CG5946 CG5953 CG6051 CG6094 CG6126 CG6191 CG6293
CG6310 CG6333 CG6424 CG6693 CG6701 CG6770 CG6785 CG6847 CG6891 CG6966 CG7130 CG7149 CG7156 CG7227 CG7408 CG7430 CG7484 CG7530 CG7627 CG7656 CG7694 CG7737 CG7744 CG7791 CG7879
CG7920 CG7943 CG7974 CG7991 CG8003 CG8026 CG8031 CG8034 CG8036 CG8046 CG8051 CG8112 CG8468 CG8531 CG8642 CG8908 CG9008 CG9302 CG9328 CG9372 CG9399 CG9406 CG9641 CG9663 CG9674
CG9705 CG9743 CG9849 CG9921 CG9932 CG9945 CG9948 Chchd2 Chd64 cher CHES-1-like chic chinmo CHKov1 CHKov2 chn Chro cib cic cindr Cip4 Cipc Cirl CkIIalpha Clamp
Clic CLIP-190 CNBP cnc cnn cno Cnx99A comm comm2 Coprox Coq9 cora Cortactin COX7C Cph Cpr Cpsf6 CR33222 CR45716 crc CrebA CRMP crp Csk CSN8
ct CtBP Ctns ctp Ctr9 ctrip CtsL1 cue Cul5 cv-2 cv-c cwo CycB CycB3 CycG CycH Cyp1 Cyp4e2 Cyp6a17 Cyp6a22 Cyp6d4 Cypl Cyt-c-p Dab Dad
dally dap Dap160 daw Daxx Dbct dbe dbo DCP2 Dd Ddx56 Debcl Df31 Dhdds Diap1 Dic1 didum Diedel Dif dl dlt dmGlut Dmtn DnaJ-H dnc
dnr1 Doa dom dos Dp1 dpa DPCoAC Dpit47 Drat Dref Drep1 drk drn drongo Drsl6 Dscam1 Dsp1 dup dve dx Dyrk2 Dys E(Pc) E(spl)m3-HLH E(spl)mbeta-HLH
E2f1 Eb1 ebd1 ebi Echs1 eco EcR Ect3 edl eEF1alpha1 eEF1beta eEF1gamma eEF2 eEF5 Efa6 egl egr eIF1 eIF2beta eIF4A eIF6 Eip63E Eip74EF Eip75B Eip78C
elav elm Elp6 emb emc EMC5 ena EndoGI Eno ens eRF3 Esyt2 Ets21C Evi5 ex Exn fabp fal fand Fas2 FASN1 fat-spondin Fatp1 fax FBgn0001981
FBgn0003888 FBgn0004364 FBgn0014002 FBgn0015393 FBgn0021818 FBgn0025683 FBgn0026370 FBgn0035416 FBgn0036660 FBgn0037636 FBgn0038341 FBgn0050497 FBgn0082953 FBgn0259979 FBgn0260441 FBgn0262511 FBgn0263039 FBgn0264751 FBgn0265180 FBgn0265191 FBgn0265434 FBgn0265988 FBgn0266526 FBgn0267912 FER
Fer1HCH Fer2LCH Fhos Fic Fim Fit1 Fkbp14 flfl fng Fnta fog for foxo fray Frl fru Fur2 fy Gadd45 Gale Galphai Galphao Gapdh1 Gapdh2 gas
gbb Gbs-70E gcl Gclm Gdap2 Gdh GEFmeso Gel gem Gip gish GlcT glec glob1 Glut4EF GM130 Got2 Gp150 Gp210 Gp93 Gpdh1 Gpo1 gpp Gprk2 Gr5a
grk GrlHz gro Gs1 GstE11 GstE12 GstE3 GstE6 GstE7 Gtpx Gyc76C hang HDAC1 HDAC4 heca Hecw Hel89B heph Hers Hex-A Hexo2 Hil Hipk His2Av His3.3B
Hmbs HmgD Hmgs Hnf4 HP5 Hph HPS4 Hrb87F hrm hry Hsc70-3 Hsc70-4 Hsc70-5 Hsp26 Hsp60A HSPC300 hts hzg Idgf3 Idgf6 Idh ifc imd ImpL2 inc
Inos Ip259 IP3K1 Ip6k Irc Ire1 Irk1 ITP Jheh2 JhI-21 jim jumu Jupiter jvl kay kcc Kdm2 kdn kek1 kek5 ken kibra koi Kr-h1 kra
kri Krn KrT95D kst kuz l(1)G0289 l(1)G0320 l(2)dtl l(2)k01209 l(3)neo38 Lac lama Lamp1 LanA LanB2 lark larp Larp4B Lasp lawc lbk lbm Leash lectin-33A Lime
lin-52 Lint-1 Lk6 lncRNA:CR30055 lncRNA:CR31044 lncRNA:CR32368 lncRNA:CR42549 lncRNA:CR42862 lncRNA:CR43130 lncRNA:CR43459 lncRNA:CR43626 lncRNA:CR43644 lncRNA:CR43650 lncRNA:CR43651 lncRNA:CR43857 lncRNA:CR43899 lncRNA:CR43900 lncRNA:CR43907 lncRNA:CR43945 lncRNA:CR43958 lncRNA:CR44092 lncRNA:CR44129 lncRNA:CR44149 lncRNA:CR44206 lncRNA:CR44299
lncRNA:CR44444 lncRNA:CR44518 lncRNA:CR44589 lncRNA:CR44727 lncRNA:CR44758 lncRNA:CR44809 lncRNA:CR44814 lncRNA:CR44842 lncRNA:CR44895 lncRNA:CR44938 lncRNA:CR44966 lncRNA:CR44994 lncRNA:CR44999 lncRNA:CR45054 lncRNA:CR45168 lncRNA:CR45183 lncRNA:CR45279 lncRNA:CR45363 lncRNA:CR45433 lncRNA:CR45517 lncRNA:CR45618 lncRNA:CR45650 lncRNA:CR45668 lncRNA:CR45793 lncRNA:CR45805
lncRNA:CR45914 lncRNA:CR45962 lncRNA:CR46006 lncRNA:CR46085 lncRNA:CR46090 lncRNA:CR46204 lncRNA:CR46258 lncRNA:Hsromega lncRNA:roX2 Lnpk loco lola Lpin LpR2 Lrch LRR Lrr47 luna lush LysRS M7BP Magi mam Map205 Map60
mars mask mbc mbl Mbs Mcad Mcr Mec2 MED19 MED27 Mef2 Megf8 mei-W68 Mekk1 Meltrin Membrin Men Men-b MEP-1 Mes2 MESK2 MESR3 MESR4 Mettl3 mew
mfas mfrn MFS14 MFS17 Mgat2 mgl Mgstl mir-14 mir-2493 mir-279 mir-282 mir-308 mir-4912 mir-4949 mir-4968 mir-8 mir-986 mld Mmp1 Mmp2 mmy Mnt Mob2 Mocs1 mod(mdg4)
Mondo moody mor MP1 Mpcp2 mrj Mrm2 Mrp4 mRpL33 mRpL53 mRpS17 mRpS23 mRpS31 mRpS6 ms(3)K81 msb1l msi msk msn Msp300 mst MTF-1 mtgo mthl5 Mtp
mts mub mura Mybbp1A Myc Myd88 Myo31DF Nacalpha NaCP60E Naglu NANS Nap1 ncd nclb ND-MWFE Ndfip nebu Nedd4 nej Neos Nepl19 Nepl20 net neur Nf-YA
Nipped-A Nmda1 Nop60B norpA Nost Npc1a Npc2a nrv1 Ns2 Nt5a Nt5b Ntan1 NtR Nuak nudC nuf Nup154 Nup205 Nup214 Nup35 Nup37 Nup50 Nup58 Nup93-1 Nup98-96
nvy oaf Oatp74D Oda Ogdh omd Orct orion Orp8 osp otk2 oys p130CAS p38b pAbp Pal1 PAN3 par-1 Past1 path Pax Pbp49 Pcf11 PCNA pcs
Pcyt1 Pdcd4 Pde11 Pde8 Pdk1 Pdp1 peg pelo Pep pes Pez Pfrx Pgant5 Pgd Pglym78 PGRP-LF ph-d ph-p PH4alphaEFB pico pigs pins Pisd Pits Pka-C1
pkaap Pkn Pli Plod Plp plu plum PNPase pnr pnt pnut PNUTS poe Polr2A Polr3F PolZ1 POSH Pp1-87B Ppat-Dpck ppk12 ppk29 Ppn prage PRAS40 Prestin
PRL-1 promL Prosalpha6 Prosap Prp3 Prps prtp Prx2 Prx6b ps Psa Psc Psi psq pst ptc pths Ptp4E Ptp99A Ptpmeg2 puc pum puml Pur-alpha Pvf2
Pvf3 Pvr px pxb pyd pyd3 PyK pyr pyx qm Rab18 Rab32 Rab5 Rack1 Rad51D Rala RalGPS Ran RanBPM Rap1 Rap2l RapGAP1 ras Ras64B RasGAP1
raw Rb97D Rbfox1 rdgBbeta Rdh1 rdx Reck red ReepA Rel REPTOR rgn rgr rhea rho RhoGAP15B RhoGAP18B RhoGAP19D RhoGAP71E RhoGAP92B RhoGAP93B RhoL Rim2 rin Rip11
Ripalpha Rm62 RN-tre rngo RnpS1 robo1 robo2 Rop RpL10 RpL10Ab RpL11 RpL12 RpL13 RpL15 RpL17 RpL18 RpL18A RpL19 RpL21 RpL22 RpL23 RpL23A RpL24 RpL26 RpL27
RpL27A RpL28 RpL29 RpL3 RpL30 RpL31 RpL32 RpL35 RpL36 RpL36A RpL37-1 RpL37A RpL38 RpL39 RpL4 RpL41 RpL5 RpL6 RpL7 RpL7-like RpL7A RpL8 RpL9 RpLP0 RpLP0-like
RpLP1 RpLP2 Rpn13 Rpn2 Rpp21 RpS10b RpS11 RpS13 RpS14a RpS15 RpS15Aa RpS16 RpS17 RpS18 RpS2 RpS20 RpS21 RpS23 RpS24 RpS25 RpS26 RpS27 RpS27A RpS28b RpS29
RpS3 RpS30 RpS3A RpS4 RpS5a RpS6 RpS7 RpS8 RpS9 Rrp40 Rsbp15 Rtca Rtnl1 rut S S6k SAK Sam-S Samuel Sara Sarm sbb Sc2 SC35 scaf
SCaMC Scamp SCAP schlank scny SCOT scra scrib Scsalpha2 scyl Sdc SdhC sea Sec61alpha Sec61beta Sec63 SecS sei Sema1b Septin1 Serinc sesB Sesn Sf3a1 Sf3b3
Sfp26Ad Sfxn1-3 Sgf29 sgg sgl Sgt Shc shep Shmt shn shot sick sigmar sima Sin3A sip2 Sirt1 Sirup siz Slbp slgA Slh sli slim slv
smash SmD3 smp-30 Smr sncRNA:CR43603 SNF4Agamma snoRNA:2R:9445205 snoRNA:2R:9445410 snoRNA:M snoRNA:Me18S-A1576 snoRNA:Me18S-A425 snoRNA:Me18S-A469 snoRNA:Me18S-C1096 snoRNA:Me18S-C1831 snoRNA:Me18S-C419 snoRNA:Me18S-G1620 snoRNA:Me28S-A1322 snoRNA:Me28S-A1666a snoRNA:Me28S-A2113 snoRNA:Me28S-A3407a snoRNA:Me28S-A774a snoRNA:Me28S-A774b snoRNA:Me28S-A982a snoRNA:Me28S-C3420a snoRNA:Me28S-G2173
snoRNA:Me28S-G3081a snoRNA:Me28S-G3253 snoRNA:Me28S-G3255a snoRNA:Me28S-G980 snoRNA:Me28S-U3344a snoRNA:Or-aca2 snoRNA:Or-aca5 snoRNA:Or-CD11a snoRNA:Or-CD11b snoRNA:Or-CD11c snoRNA:Or-CD8 snoRNA:Psi18S-1086 snoRNA:Psi18S-1275 snoRNA:Psi18S-1295 snoRNA:Psi18S-1377a snoRNA:Psi18S-920 snoRNA:Psi28S-1153 snoRNA:Psi28S-1175a snoRNA:Psi28S-1232 snoRNA:Psi28S-2179 snoRNA:Psi28S-2444 snoRNA:Psi28S-2562 snoRNA:Psi28S-2626 snoRNA:Psi28S-2648 snoRNA:Psi28S-2949
snoRNA:Psi28S-2996 snoRNA:Psi28S-3308 snoRNA:Psi28S-3327a snoRNA:SC35-a snoRNA:SC35-b snoRNA:U14:30Ea snoRNA:U14:30Eb Snp snsl Snx21 Snx27 Snx3 Socs36E Sox14 SPARC Spase22-23 SpdS spen spg spi spict spin spir spirit Spn
Spn88Ea SPoCk spri Spt6 spz sqd Sqor sqz sr sra Src64B SREBP Srg3 srp Srp19 Srrm234 Ssl1 SsRbeta sta stai Stat92E step stg sti stl
Strica Strip stx sty Su(Tpl) Su(var)2-HP2 Su(z)2 subdued Sumo Sur-8 Surf6 sut1 Svil Swip-1 Syn1 Syngr Syp Syx18 Syx1A tacc TAF1C-like Taldo Tango14 tara Tctp
Tdg tefu Ten-m Tet Tgi Tig Tl Tlk Tm1 Tmem43 Tmep Tmhs tna Tob Toll-7 Tollo tou TP53INP Tpi TppII Tpr2 Tpst Traf4 tral trbl
Tre1 Trf2 Trim9 Trl Trm1 tRNA:Tyr-GTA-1-7 tRNA:Tyr-GTA-1-8 tRNA:Val-TAC-1-1 tsh Tsp Tsp42Ed Tsp42Ee tsr Ttd14 ttk TTLL12 TTLL5 tun twz Txl Uba2 Ubi-p63E ubl Uev1A Ufl1
Ugt302C1 Uhg1 Uhg2 Uhg4 Unc-115a unc-5 Unc-76 upd2 ush usp Usp14 uzip vari Vha100-2 Vha13 Vha16-1 Vha55 vig2 vimar Vinc vir-1 vlc vri Vrp1 wake
wcy wdb wde wdp Wdr62 Wdr92 wech whd wit Xbp1 Xrp1 yata yellow-f Ypel yps ytr yuri ZAP3 Zasp52 zfh1 Zip99C Ziz ZnT41F ZnT63C ZnT77C
zormin
